mmu-miR-18a-5p (part 1 of 2)
Mus musculus, DIANA-TarBase v9

Targets supported by HITS-CLIP (6542):
0610030E20Rik, 1110002E22Rik, 1110059E24Rik, 1600012H06Rik, 1700006A11Rik, 1700025G04Rik, 1700123O20Rik, 1810030O07Rik, 2310022A10Rik, 2310022B05Rik, 2310057M21Rik, 2900026A02Rik, 4833439L19Rik, 4921524J17Rik, 4930453N24Rik, 4930503L19Rik, 4930523C07Rik, 4930579G24Rik, 6030458C11Rik, 9530068E07Rik, 9930012K11Rik, 9930111J21Rik2, A130010J15Rik, A1cf, A430033K04Rik,
A630001G21Rik, A930004D18Rik, Aaas, Aacs, Aak1, Aamdc, Aamp, Aar2, Aars1, Aass, Aatf, Abat, Abca1, Abca2, Abca3, Abca5, Abcb11, Abcb1b, Abcb4, Abcb6, Abcb7, Abcb8, Abcc1, Abcc2, Abcc3,
Abcc5, Abcd1, Abcd3, Abce1, Abcf1, Abcf2, Abcg1, Abcg2, Abhd10, Abhd13, Abhd17b, Abhd17c, Abhd18, Abhd2, Abhd8, Abi1, Abi2, Abl1, Abl2, Ablim1, Ablim3, Abr, Abracl, Abraxas1, Abtb2,
AC115631.1, Acaa1a, Acaa2, Acacb, Acad8, Acadsb, Acadvl, Acap1, Acap2, Acat1, Acat2, Acbd3, Acer2, Acer3, Acin1, Ackr3, Acly, Acmsd, Acnat2, Aco1, Aco2, Acot10, Acot7, Acot9, Acox1,
Acox2, Acp2, Acp3, Acp5, Acsf2, Acsl1, Acsl3, Acsl4, Acsl6, Acsm1, Acsm3, Acss2, Actb, Actg2, Actl6a, Actn1, Actn2, Actn3, Actn4, Actr10, Actr1a, Actr2, Actr6, Actr8, Acvr1,
Acvr1b, Acvr2a, Acy3, Adam10, Adam12, Adam15, Adam17, Adam19, Adam1a, Adam8, Adam9, Adamts1, Adamts16, Adamts4, Adamts5, Adamts6, Adamtsl3, Adar, Adarb1, Adck1, Adcy3, Adcy6, Adcy7, Add1, Add3,
Adgra3, Adgre1, Adgre5, Adgrg1, Adgrg6, Adgrl1, Adgrl2, Adgrl3, Adh1, Adh5, Adipor1, Adipor2, Adk, Adm, Adnp, Adnp2, Adora2a, Adora2b, Adpgk, Adprm, Adrb1, Adrb2, Adss2, Adtrp, Aebp1,
Aebp2, Afap1, Afap1l2, Afdn, Aff1, Aff3, Aff4, Afg1l, Afg2a, Afg3l1, Afg3l2, Afmid, Aftph, Agap1, Agap2, Agbl5, Agfg1, Agfg2, Aggf1, Agk, Agl, Ago1, Ago2, Ago3, Ago4,
Agpat1, Agpat2, Agpat3, Agpat5, Agps, Agt, Agtrap, Agxt2, Ahctf1, Ahcy, Ahcyl1, Ahdc1, Ahi1, Ahnak, Ahr, Ahsa1, AI182371, AI837181, Aida, Aif1l, Aifm1, Aifm2, Aig1, Ak1, Ak3,
Ak4, Ak6, Akap1, Akap10, Akap11, Akap13, Akap6, Akap7, Akap9, Akirin1, Akirin2, Akna, Akr1a1, Akr1b10, Akr1b8, Akr1c14, Akr1c19, Akr1c6, Akt1, Akt2, Akt3, Aktip, Alas2, Alb, Alcam,
Aldh18a1, Aldh1a1, Aldh1a7, Aldh1l1, Aldh1l2, Aldh2, Aldh3a2, Aldh4a1, Aldh5a1, Aldh7a1, Aldoa, Alg10, Alg11, Alg13, Alg2, Alg3, Alg6, Alg8, Alkbh3, Alkbh5, Alkbh8, Alpk1, Alpl, Als2, Alyref,
Amacr, Ambra1, Amd1, Amer1, Amfr, Amigo2, Ammecr1, Ammecr1l, Amn1, Amot, Amotl1, Amotl2, Ampd2, Ampd3, Amy1, Anapc1, Anapc11, Anapc7, Angel2, Angptl2, Angptl4, Angptl8, Ank1, Ank2, Ank3,
Ankfy1, Ankhd1, Ankib1, Ankle2, Ankmy2, Ankra2, Ankrd10, Ankrd11, Ankrd12, Ankrd13a, Ankrd13b, Ankrd13c, Ankrd17, Ankrd23, Ankrd26, Ankrd27, Ankrd28, Ankrd33b, Ankrd44, Ankrd49, Ankrd50, Ankrd52, Ankrd9, Anks1, Anks4b,
Ankzf1, Anln, Ano6, Ano8, Anp32a, Anp32b, Anp32e, Anpep, Antxr1, Antxr2, Anxa2, Anxa5, Anxa6, Anxa8, Aopep, Aox1, Ap1b1, Ap1g1, Ap1g2, Ap1m1, Ap1s2, Ap2a1, Ap2a2, Ap2b1, Ap3b1,
Ap3d1, Ap3m1, Ap3s2, Ap4b1, Ap4e1, Ap5b1, Ap5m1, Ap5z1, Apaf1, Apbb1ip, Apbb2, Apc, Apeh, Api5, Aplp2, Apoa5, Apob, Apobec3, App, Appbp2, Appl1, Appl2, Aptx, Aqp11, Aqp4,
Aqp5, Aqp9, Aqr, Ar, Araf, Arap1, Arap2, Areg, Arel1, Arf2, Arf3, Arf4, Arfgef1, Arfgef2, Arglu1, Arhgap1, Arhgap11a, Arhgap12, Arhgap17, Arhgap18, Arhgap19, Arhgap20, Arhgap21, Arhgap23, Arhgap26,
Arhgap28, Arhgap29, Arhgap30, Arhgap31, Arhgap32, Arhgap35, Arhgap4, Arhgap42, Arhgap45, Arhgap5, Arhgdia, Arhgdib, Arhgef1, Arhgef10, Arhgef10l, Arhgef11, Arhgef12, Arhgef18, Arhgef2, Arhgef26, Arhgef3, Arhgef39, Arhgef5, Arhgef6, Arhgef7,
Arid1a, Arid1b, Arid2, Arid3a, Arid4a, Arid4b, Arid5b, Arih1, Arih2, Ark2c, Ark2n, Arl13b, Arl15, Arl2, Arl2bp, Arl3, Arl4a, Arl4c, Arl5a, Arl5b, Arl6, Arl6ip1, Arl6ip5, Arl6ip6, Arl8b,
Arln, Armc1, Armc5, Armcx1, Armcx2, Armcx5, Armh3, Arnt, Arpc1b, Arpc2, Arpc4, Arpc5l, Arpp19, Arpp21, Arrb1, Arrdc1, Arrdc3, Arrdc4, Arsk, Art1, Arv1, Asah1, Asah2, Asap1, Asap2,
Asb1, Asb3, Asb8, Ascc2, Ascc3, Asf1a, Asf1b, Asgr1, Ash1l, Ash2l, Asl, Asph, Aspm, Aspscr1, Asxl1, Asxl2, Atad1, Atad2, Atad2b, Atad5, Ate1, Atf2, Atf6, Atf7, Atf7ip,
Atg101, Atg12, Atg13, Atg14, Atg16l1, Atg2a, Atg2b, Atg3, Atg5, Atg7, Atg9a, Atl2, Atl3, Atm, Atn1, Atosa, Atosb, Atox1, Atp10a, Atp11a, Atp11b, Atp11c, Atp13a3, Atp1a2, Atp1b1,
Atp1b3, Atp2a2, Atp2b1, Atp2b4, Atp2c1, Atp5f1b, Atp5f1c, Atp5f1d, Atp5mj, Atp5pb, Atp6v0a1, Atp6v0e, Atp6v1a, Atp6v1b2, Atp6v1c1, Atp6v1d, Atp6v1g2, Atp6v1h, Atp7a, Atp7b, Atp8b1, Atp8b2, Atp9b, Atr, Atraid,
Atrip, Atrn, Atrnl1, Atrx, Atxn1, Atxn10, Atxn3, Atxn7, Atxn7l1, Atxn7l2, Atxn7l3, Atxn7l3b, AU040320, Auh, Aunip, Aup1, Aurkb, Avl9, Axin1, Axl, Azi2, Azin1, B230219D22Rik, B2m, B3galt1,
B3gat3, B3gnt2, B4galt1, B4galt5, B4galt6, B4galt7, B4gat1, B630019K06Rik, B9d2, Baat, Babam2, Bach1, Bach2, Bag2, Bag3, Bag4, Bag6, Bahcc1, Bahd1, Baiap2, Bak1, Bambi, Baz1a, Baz1b, Baz2a,
Baz2b, Bbip1, Bbs10, Bbs12, Bbs9, Bbx, BC005537, BC005561, Bcap29, Bcap31, Bcar1, Bcar3, Bcas2, Bcas3, Bche, Bckdha, Bcl11b, Bcl2, Bcl2l1, Bcl2l11, Bcl2l13, Bcl2l14, Bcl2l2, Bcl3, Bcl6,
Bcl7a, Bcl9, Bcl9l, Bclaf1, Bclaf3, Bcor, Bcorl1, Bcr, Bdh1, Bdnf, Bdp1, Bend5, Bet1l, Bex3, Bfar, Bgn, Bhlhe41, Bhmt2, Bicc1, Bicd2, Bicra, Bin1, Bin3, Birc3, Bkgd,
Blk, Blm, Blmh, Bloc1s6, Bltp1, Bltp2, Bltp3b, Blvra, Blvrb, Bmf, Bmi1, Bmp1, Bmp2k, Bmp4, Bmp7, Bmp8b, Bmpr1a, Bmpr2, Bms1, Bnc2, Bnip2, Bnip3l, Bod1, Bod1l, Borcs7,
Bphl, Bpnt2, Bptf, Braf, Brap, Brca1, Brca2, Brd1, Brd10, Brd2, Brd4, Brd8, Brd9, Brf1, Brinp3, Brms1l, Brpf1, Brwd3, Bscl2, Bsdc1, Bsg, Bst2, Btaf1, Btbd10, Btbd2,
Btbd7, Btbd8, Btd, Btf3, Btg1, Btg2, Btg3, Btla, Btrc, Bub1, Bub3, Bud31, Bysl, Bzw1, C1galt1, C1qa, C1qbp, C1qc, C1qtnf1, C1qtnf3, C1s1, C2cd2, C2cd2l, C2cd3, C3,
C4b, C4bp, C5ar1, C5ar2, C6, C8b, C9, C9orf72, Ca13, Ca3, Ca5a, Cab39, Cab39l, Cabcoco1, Cabin1, Cables2, Cacfd1, Cacna1d, Cacna1s, Cacna2d1, Cacnb1, Cacnb3, Cacul1, Cacybp, Cad,
Cadm1, Calcrl, Cald1, Calm1, Calm2, Calm3, Calu, Camk1d, Camk2a, Camk2b, Camk2d, Camk2g, Camk2n1, Camkk2, Caml, Camsap1, Camsap2, Camsap3, Camta1, Camta2, Cand1, Cant1, Canx, Cap1, Cap2,
Capn2, Capn6, Capn7, Capns1, Caprin1, Capsl, Capza2, Capzb, Card10, Card19, Carmil2, Cars1, Casc3, Casd1, Cask, Caskin2, Casp2, Casp3, Casp6, Casp8, Casp8ap2, Casq2, Cast, Castor2, Casz1,
Cat, Cav1, Cav3, Cavin3, Cbfa2t2, Cbfa2t3, Cbfb, Cbl, Cblb, Cbll1, Cbr2, Cbx1, Cbx4, Cbx5, Cbx6, Cbx8, Cc2d1b, Ccar1, Ccar2, Ccdc137, Ccdc141, Ccdc18, Ccdc186, Ccdc25, Ccdc28a,
Ccdc47, Ccdc50, Ccdc51, Ccdc59, Ccdc6, Ccdc71l, Ccdc8, Ccdc80, Ccdc86, Ccdc88a, Ccdc88c, Ccdc9b, Ccl7, Ccm2, Ccn1, Ccn2, Ccn4, Ccna2, Ccnc, Ccnd1, Ccnd2, Ccnd3, Ccne1, Ccne2, Ccnf,
Ccng1, Ccng2, Ccnh, Ccni, Ccnj, Ccnk, Ccnl1, Ccnl2, Ccnt1, Ccnt2, Ccny, Ccpg1, Ccr4, Ccr5, Ccr7, Ccs, Ccser2, Cct2, Cct3, Cct4, Cct7, Cct8, Ccz1, Cd101, Cd151,
Cd164, Cd180, Cd1d1, Cd2, Cd200, Cd200r1, Cd22, Cd226, Cd27, Cd274, Cd276, Cd28, Cd2ap, Cd300c2, Cd300lb, Cd302, Cd37, Cd3d, Cd3e, Cd3g, Cd4, Cd40lg, Cd44, Cd47, Cd48,
Cd52, Cd53, Cd6, Cd68, Cd69, Cd81, Cd82, Cd83, Cd9, Cd93, Cd99l2, Cdadc1, Cdc123, Cdc14a, Cdc16, Cdc25a, Cdc25b, Cdc27, Cdc34, Cdc37l1, Cdc40, Cdc42, Cdc42bpa, Cdc42bpb, Cdc42ep1,
Cdc42ep3, Cdc42ep4, Cdc42se2, Cdc50a, Cdc7, Cdc73, Cdca2, Cdca5, Cdca7l, Cdca8, Cdh11, Cdh15, Cdh2, Cdin1, Cdipt, Cdk1, Cdk11b, Cdk12, Cdk13, Cdk16, Cdk17, Cdk18, Cdk19, Cdk2, Cdk2ap2,
Cdk5r1, Cdk5rap1, Cdk5rap3, Cdk6, Cdk9, Cdkal1, Cdkn1a, Cdkn1b, Cdkn2aip, Cdkn2c, Cdon, Cdr2l, Cds2, Cdt1, Cdv3, Cebpa, Cebpz, Celf1, Celf2, Celsr1, Cemip2, Cenpa, Cenpb, Cenpe, Cenpf,
Cenpi, Cenpq, Cenpt, Cenpu, Cenpx, Cep104, Cep120, Cep128, Cep15, Cep170, Cep170b, Cep192, Cep290, Cep295, Cep350, Cep55, Cep57, Cep57l1, Cep76, Cep85l, Cep95, Cep97, Cept1, Cerkl, Cers2,
Cers4, Cers6, Cert1, Ces2a, Ces3a, Cetn2, Cfap418, Cfap97, Cfi, Cfl2, Cflar, Cggbp1, Cgn, Cgrrf1, Ch25h, Chac1, Chac2, Chaf1a, Chchd10, Chchd3, Chchd4, Chchd6, Chd1, Chd2, Chd3,
Chd4, Chd6, Chd7, Chd8, Chd9, Chek2, Cherp, Chfr, Chic1, Chka, Chlsn, Chm, Chmp1a, Chmp2b, Chmp7, Chp1, Chpf, Chpf2, Chpt1, Chrnb1, Chrng, Chst14, Chst15, Chst3, Chsy1,
Chtf18, Chtf8, Chtop, Ciao1, Cib1, Cic, Cideb, Cip2a, Cipc, Cirbp, Cisd1, Cisd2, Cish, Cit, Cited2, Ckap2, Ckap2l, Ckap4, Ckap5, Ckb, Clasp1, Clasp2, Clcc1, Clcf1, Clcn3,
Clcn4, Clcn5, Clcn7, Cldn1, Cldn2, Cldn4, Cldnd1, Clec2i, Clec4d, Clec4g, Clic1, Clic4, Clint1, Clip1, Clip4, Clk2, Clk4, Cln3, Cln5, Cln8, Clns1a, Clock, Clptm1, Cltb, Cltc,
Cluh, Cmah, Cmas, Cmc2, Cmip, Cmklr1, Cmpk1, Cmpk2, Cmss1, Cmtm3, Cmtm4, Cmtm6, Cmtm7, Cmtr1, Cmtr2, Cnbp, Cnep1r1, Cnih4, Cnksr3, Cnn3, Cnnm3, Cnot1, Cnot10, Cnot11, Cnot2,
Cnot4, Cnot6, Cnot6l, Cnot7, Cnot8, Cnot9, Cnr1, Cnst, Cntnap1, Cntrl, Coa3, Coa4, Coa5, Coa6, Coasy, Cobll1, Cog1, Cog3, Cog4, Cog5, Cog6, Cog7, Coil, Col12a1, Col17a1,
Col18a1, Col1a1, Col1a2, Col3a1, Col4a1, Col4a2, Col4a5, Col5a1, Col5a3, Col6a1, Col6a2, Col8a1, Colec10, Colec12, Colgalt1, Commd10, Commd2, Commd3, Comt, Cop1, Copa, Copb1, Copb2, Cope, Copg2,
Cops2, Cops3, Cops6, Cops7a, Cops8, Copz1, Coq10b, Coq2, Coq5, Coq6, Coq8a, Coq9, Coro1a, Coro1b, Coro2b, Coro7, Cotl1, Cox10, Cox11, Cox15, Cox20, Cox6a1, Cox7a2, Cox7b, Cox8a,
Cp, Cpd, Cpe, Cpeb1, Cpeb2, Cpeb3, Cpeb4, Cplane1, Cpn1, Cpn2, Cpne1, Cpne3, Cpox, Cpped1, Cpq, Cps1, Cpsf1, Cpsf2, Cpsf3, Cpsf4, Cpsf6, Cpsf7, Cpt1a, Cpt2, Cramp1,
Crat, Crbn, Creb1, Creb3l2, Crebbp, Crebl2, Crebrf, Crebzf, Creg1, Crem, Crim1, Crip1, Cript, Crk, Crkl, Crlf3, Crls1, Crnkl1, Crot, Crp, Crtc2, Crtc3, Cry2, Cryab, Crybg3,
Cs, Csde1, Csf1, Csf1r, Csgalnact1, Csgalnact2, Csk, Csnk1a1, Csnk1d, Csnk1e, Csnk1g1, Csnk1g3, Csnk2a1-ps3, Csnk2a2, Cspg4, Cspp1, Csrnp1, Csrp1, Csrp3, Cst7, Cstf2, Cstf2t, Ctbp1, Ctbs, Ctc1,
Ctdsp2, Ctdspl2, Cth, Ctif, Ctla4, Ctnnal1, Ctnnb1, Ctnnbl1, Ctnnd1, Ctns, Ctps2, Ctr9, Ctsa, Ctsb, Ctsc, Ctsd, Ctsf, Ctsh, Ctsl, Ctss, Cttnbp2nl, Cul1, Cul2, Cul3, Cul4a,
Cul4b, Cul5, Cul7, Cux1, Cwc15, Cwf19l2, Cx3cr1, Cxadr, Cxcl12, Cxcr4, Cxcr5, Cxxc5, Cyb561a3, Cyb561d1, Cyb5b, Cyb5r3, Cybb, Cybc1, Cyc1, Cyfip1, Cyfip2, Cyld, Cyp20a1, Cyp27a1, Cyp2c23,
Cyp2c29, Cyp2c50, Cyp2c67, Cyp2c68, Cyp2d10, Cyp2d22, Cyp2d26, Cyp2e1, Cyp2f2, Cyp3a11, Cyp4a10, Cyp4f13, Cyp4v3, Cyp51, Cyp7a1, Cyp7b1, Cyp8b1, Cyria, Cyrib, Cysltr1, Cyth1, Cytip, Cyyr1, D030056L22Rik, D16Ertd472e,
D17H6S53E, D5Ertd579e, D630039A03Rik, D630045J12Rik, Daam1, Dab2, Dab2ip, Dad1, Dag1, Dagla, Daglb, Dapk1, Dapk2, Dapk3, Dars1, Daxx, Dazap2, Dbf4, Dbn1, Dbp, Dbr1, Dcaf1, Dcaf10, Dcaf11, Dcaf13,
Dcaf6, Dcaf7, Dcaf8, Dcakd, Dck, Dclk1, Dclk2, Dclre1b, Dclre1c, Dcp1a, Dcp2, Dcph1, Dcps, Dcstamp, Dctd, Dctn1, Dctn4, Dcun1d1, Dcun1d2, Dcun1d3, Dcun1d4, Dcun1d5, Dda1, Ddb1, Ddc,
Ddhd1, Ddhd2, Ddi2, Ddit4, Ddost, Ddr1, Ddr2, Ddx1, Ddx10, Ddx11, Ddx17, Ddx19b, Ddx20, Ddx23, Ddx24, Ddx28, Ddx39a, Ddx39b, Ddx3x, Ddx3y, Ddx42, Ddx46, Ddx47, Ddx5, Ddx56,
Ddx6, Dedd2, Degs1, Dennd10, Dennd11, Dennd1a, Dennd1b, Dennd1c, Dennd2b, Dennd2c, Dennd4a, Dennd4b, Dennd4c, Dennd5a, Dennd5b, Dennd6a, Depdc5, Depp1, Deptor, Dera, Derl1, Derl2, Derpc, Des, Desi1,
Desi2, Dgat2, Dgcr2, Dgcr8, Dgka, Dgkd, Dgke, Dgkh, Dgkz, Dguok, Dhcr24, Dhcr7, Dhdds, Dhdh, Dhrs11, Dhrs4, Dhrs7l, Dhx15, Dhx16, Dhx30, Dhx32, Dhx36, Dhx40, Dhx57, Dhx58,
Dhx9, Diablo, Diaph1, Dicer1, Dido1, Dio2, Dip2a, Dip2b, Dip2c, Dipk1a, Dipk2a, Dkc1, Dlc1, Dld, Dlg1, Dlg5, Dlgap4, Dlgap5, Dll1, Dll4, Dlst, Dmd, Dmgdh, Dmpk, Dmrta2,
Dmtf1, Dmwd, Dmxl1, Dmxl2, Dna2, Dnaaf10, Dnaaf9, Dnai4, Dnaja2, Dnaja4, Dnajb1, Dnajb14, Dnajb2, Dnajb4, Dnajb5, Dnajb9, Dnajc1, Dnajc10, Dnajc13, Dnajc14, Dnajc15, Dnajc16, Dnajc18, Dnajc21, Dnajc24,
Dnajc3, Dnajc30, Dnajc5, Dnajc9, Dnal1, Dnase1l1, Dnm1l, Dnm2, Dnmbp, Dnmt1, Dnmt3a, Dntt, Dnttip2, Dock1, Dock10, Dock11, Dock5, Dock7, Dock8, Dop1b, Dpagt1, Dpf2, Dpm3, Dpp3, Dpp4,
Dpp8, Dpp9, Dpy19l1, Dpy19l3, Dpy19l4, Dpyd, Dpys, Dpysl2, Dpysl3, Dr1, Dram1, Dram2, Drg1, Drosha, Dsel, Dsp, Dst, Dstn, Dstyk, Dtd1, Dtl, Dtnbp1, Dtwd1, Dtwd2, Dtx3,
Dtx3l, Dtx4, Dtymk, Dusp10, Dusp11, Dusp16, Dusp18, Dusp2, Dusp22, Dusp3, Dusp4, Dusp5, Dusp7, Dusp8, Dync1h1, Dync1i2, Dync1li2, Dync2i1, Dynll2, Dynlrb1, Dynlt2b, Dynlt3, Dyrk1a, Dyrk2, Dysf,
Dzip3, E2f1, E2f2, E2f3, E2f5, E2f6, E2f7, E2f8, Eaf1, Ebf1, Ebf3, Ebna1bp2, Ebp, Ece1, Ech1, Echs1, Ecpas, Ect2, Edc4, Edem1, Edem2, Edf1, Edn1, Eea1, Eed,
Eef1a1, Eef1akmt4, Eef1g, Eef2, Eef2k, Eeig1, Efcab14, Efemp2, Efhd2, Efna1, Efnb1, Efr3a, Eftud2, Egfr, Egln3, Egr1, Egr2, Egr3, Ehbp1, Ehd1, Ehd4, Ehhadh, Ei24, Eid1, Eif1a,
Eif1ax, Eif2a, Eif2ak1, Eif2ak2, Eif2ak3, Eif2d, Eif2s1, Eif2s2, Eif2s3y, Eif3a, Eif3b, Eif3c, Eif3d, Eif3e, Eif3g, Eif3h, Eif3k, Eif3m, Eif4a1, Eif4a2, Eif4a3, Eif4b, Eif4e, Eif4e2, Eif4ebp1,
Eif4ebp2, Eif4enif1, Eif4g1, Eif4g2, Eif4g3, Eif4h, Eif5, Eif5a2, Eif5b, Eif6, Elavl1, Elf1, Elf2, Elf4, Elk3, Elk4, Ell, Ell2, Elmo1, Elmo2, Elmod2, Eloa, Elob, Eloc, Elovl2,
Elovl5, Elovl6, Elovl7, Elp1, Elp2, Emb, Emc1, Emc10, Emc2, Emc3, Emc6, Emc8, Emd, Eme2, Eml1, Eml4, Emp1, Emp3, Emsy, Enah, Enc1, Endod1, Endog, Eng, Eno1b,
Eno2, Eno3, Enoph1, Enox2, Enpp1, Enpp4, Enpp5, Ensa, Entpd5, Entpd6, Entpd7, Entpd8, Entr1, Eogt, Ep300, Ep400, Epas1, Epb41, Epb41l1, Epb41l2, Epb41l4b, Epb41l5, Epc1, Epc2, Epg5,
Epha2, Epha4, Ephb4, Ephx1, Epm2aip1, Eprs1, Eps15, Erap1, Erbin, Erc1, Ercc2, Ercc4, Ercc6, Ercc6l2, Ereg, Erf, Erg28, Ergic1, Ergic2, Ergic3, Eri1, Eri3, Erlec1, Erlin1, Erlin2,
Ermard, Ermp1, Ern1, Ero1a, Erp44, Errfi1, Esam, Esd, Esf1, Espl1, Esrp2, Esyt1, Esyt2, Etaa1, Etf1, Etfa, Etfbkmt, Etfdh, Ethe1, Etnk1, Etnk2, Etnppl, Ets1, Etv3, Etv6,
Evi2, Evi5, Evl, Evpl, Exd2, Exoc1, Exoc2, Exoc4, Exoc5, Exoc6, Exoc6b, Exosc10, Exosc4, Exosc5, Exosc8, Ext1, Extl2, Extl3, Eya3, Eya4, Ezh1, Ezh2, Ezr, F11r, F12,
F2, F2r, F2rl1, F3, F5, Faah, Faap20, Fabp1, Fads1, Fads2, Fads3, Fads6, Faf1, Faf2, Fah, Fam107b, Fam114a2, Fam117b, Fam120a, Fam120b, Fam120c, Fam133b, Fam135a, Fam13b, Fam13c,
Fam149b, Fam161b, Fam168a, Fam168b, Fam171a1, Fam171a2, Fam174a, Fam193a, Fam199x, Fam204a, Fam20a, Fam20b, Fam20c, Fam216a, Fam219b, Fam221a, Fam222b, Fam234a, Fam241a, Fam3c, Fam43a, Fam53b, Fam76b, Fam89b, Fam8a1,
Fam91a1, Fam98a, Fam98b, Fancb, Fancc, Fancd2, Fanci, Far1, Farp1, Farsa, Farsb, Fasn, Fastk, Fastkd2, Fat1, Fbln2, Fbln5, Fbn1, Fbrs, Fbrsl1, Fbxl12, Fbxl14, Fbxl15, Fbxl17, Fbxl19,
Fbxl20, Fbxl3, Fbxl4, Fbxl5, Fbxl6, Fbxl8, Fbxl9, Fbxo10, Fbxo11, Fbxo21, Fbxo22, Fbxo25, Fbxo3, Fbxo30, Fbxo31, Fbxo33, Fbxo34, Fbxo38, Fbxo6, Fbxo8, Fbxw11, Fbxw2, Fbxw7, Fbxw8, Fcf1,
Fcho1, Fcho2, Fchsd2, Fdft1, Fech, Fem1a, Fem1b, Fem1c, Fen1, Fer, Fermt2, Fermt3, Fez2, Fga, Fgd3, Fgd6, Fgf2, Fgfr1, Fgfr1op2, Fgfr2, Fgfr3, Fgfr4, Fgfrl1, Fgl1, Fh1,
Fhip2a, Fhip2b, Fhl1, Fhl3, Fhod3, Fibp, Ficd, Fig4, Fign, Fignl1, Filip1l, Fip1l1, Firrm, Fis1, Fitm2, Fjx1, Fkbp10, Fkbp15, Fkbp1a, Fkbp3, Fkbp5, Fkrp, Fktn, Flcn, Fli1,
Flii, Flna, Flnb, Flnc, Flot1, Flot2, Flrt2, Flt3l, Flt4, Fmnl1, Fmnl2, Fmnl3, Fmo1, Fmr1, Fn1, Fnbp1, Fnbp1l, Fnbp4, Fndc1, Fndc3a, Fndc3b, Fndc5, Fnip1, Fntb, Focad,
Fos, Fosb, Fosl2, Foxa2, Foxa3, Foxj2, Foxj3, Foxk1, Foxk2, Foxn2, Foxn3, Foxo1, Foxo3, Foxo4, Foxp1, Foxp4, Foxq1, Fpr1, Frat2, Frmd4a, Frmd4b, Frmd6, Frmd8, Frmpd1, Frrs1,
Frs2, Fryl, Fsaf1, Fscn1, Fsd1l, Fstl1, Ftcd, Ftl1, Fto, Ftsj3, Fubp1, Fubp3, Fundc1, Fundc2, Furin, Fus, Fxr1, Fxr2, Fyb1, Fyco1, Fyn, Fyttd1, Fzd1, Fzd2, Fzd3,
Fzd5, Fzd6, Fzd7, G2e3, G3bp1, G3bp2, G6pc1, G6pc3, G6pdx, Gaa, Gab1, Gabarapl1, Gabbr1, Gabbr2, Gabpa, Gabpb1, Gabpb2, Gadd45a, Gadd45b, Gak, Galc, Galk1, Galnt1, Galnt12, Galnt2,
Galnt3, Galnt7, Galt, Gamt, Gan, Ganab, Gapvd1, Gar1, Garem1, Garre1, Gars1, Gas1, Gas2l1, Gas2l3, Gas7, Gata6, Gatad1, Gatad2a, Gatad2b, Gatm, Gba1, Gbe1, Gbf1, Gbp2, Gbp2b,
Gbp5, Gbp7, Gc, Gca, Gcc2, Gcdh, Gcfc2, Gchfr, Gck, Gckr, Gclc, Gclm, Gcn1, Gcnt1, Gcnt2, Gcnt4, Gdap2, Gde1, Gdf11, Gdi1, Gdi2, Gdnf, Gemin5, Get1, Get3,
Gfi1, Gfi1b, Gfm2, Gfod1, Gfpt1, Gga2, Gga3, Ggact, Ggnbp2, Ggps1, Ggta1, Ghitm, Ghr, Gid4, Gigyf2, Gimap1, Gimap4, Gimap6, Ginm1, Gipc1, Git1, Git2, Gja1, Gjb1, Gjb3,
Gla, Glcci1, Glce, Gldc, Gle1, Glg1, Glipr1, Glipr2, Glmn, Glmp, Glod4, Glrb, Glrx2, Glrx3, Gls, Gltp, Glud1, Glul, Glyctk, Glyr1, Gm12258, Gm17190, Gm20425, Gm20547, Gm20716,
Gm28035, Gm2a, Gm37240, Gm4353, Gm49322, Gm49510, Gm57857, Gm7072, Gmcl1, Gmeb2, Gmfb, Gmip, Gmppa, Gmpr2, Gmps, Gna11, Gna12, Gna13, Gnai3, Gnao1, Gnaq, Gnas, Gnb1, Gnb2, Gnb4,
Gnb5, Gne, Gng12, Gng2, Gnl1, Gnl2, Gnl3, Gnl3l, Gnpat, Gnpda1, Gnpda2, Gnpnat1, Gnptab, Gns, Golga1, Golga2, Golga3, Golga4, Golga5, Golgb1, Golim4, Golm2, Golph3, Golt1b, Gon4l,
Gon7, Gopc, Gorab, Gorasp2, Gosr1, Gosr2, Got1, Gpalpp1, Gpam, Gpat3, Gpat4, Gpatch11, Gpatch2, Gpatch8, Gpbp1, Gpc1, Gpcpd1, Gpd1, Gpd1l, Gpd2, Gphr, Gpkow, Gpld1, Gpm6b, Gpn1,
Gpn2, Gpnmb, Gpr107, Gpr132, Gpr137, Gpr137b, Gpr146, Gpr171, Gpr174, Gpr18, Gpr34, Gpr39, Gpr63, Gpr68, Gpr85, Gprc5a, Gprc5c, Gprin3, Gps1, Gpsm1, Gpsm2, Gramd1a, Gramd1b, Gramd1c, Gramd2b,
Grem1, Grhpr, Grina, Grk2, Grk5, Grk6, Grn, Grsf1, Gsdmd, Gse1, Gsk3b, Gskip, Gsn, Gspt1, Gstm1, Gstm4, Gstm6, Gsto1, Gstp2, Gstt1, Gstz1, Gtf2a1, Gtf2a2, Gtf2e1, Gtf2e2,
Gtf2h2, Gtf2h3, Gtf2i, Gtf2ird1, Gtf3a, Gtf3c1, Gtf3c2, Gtf3c3, Gtf3c4, Gtpbp1, Gtpbp2, Gtse1, Gucd1, Gucy1a1, Guf1, Gulp1, Gusb, Gxylt1, Gxylt2, Gys2, Gzf1, Gzmb, H13, H1f0, H1f3,
H1f5, H2-DMa, H2-K1, H2-M3, H2-Ob, H2-Q10, H2-T24, H2aj, H2az1, H2bc8, H3c1, H3c14, H3c6, H3c8, H4c1, H4c6, H6pd, Habp4, Hacd1, Hacd2, Hacd3, Hace1, Hacl1, Hadh, Hadha,
Hadhb, Hamp, Hapstr1, Harbi1, Has2, Haus1, Haus2, Haus3, Haus4, Haus6, Haus8, Hbb-bs, Hbp1, Hbs1l, Hc, Hccs, Hcfc1, Hcfc2, Hdac1, Hdac2, Hdac3, Hdac4, Hdac5, Hdac6, Hdac7,
Hddc3, Hdgfl3, Hdhd2, Hdhd3, Hdlbp, Heatr1, Heatr3, Heatr5a, Heatr5b, Heca, Hectd1, Hectd2, Hectd4, Heg1, Helb, Hells, Helz, Helz2, Hemk1, Herc1, Herc2, Herc3, Herc4, Herpud1, Herpud2,
Hes1, Hexb, Hexim1, Heyl, Hfe, Hgs, Hgsnat, Hhex, Hibadh, Hibch, Hic2, Hid1, Hif1a, Hif1an, Hif3a, Higd1a, Hinfp, Hint2, Hint3, Hip1, Hipk1, Hipk2, Hipk3, Hira, Hivep1,
Hivep2, Hivep3, Hjurp, Hjv, Hk1, Hk2, Hlcs, Hlf, Hmbox1, Hmg20a, Hmga1, Hmga2, Hmgcl, Hmgcr, Hmgcs1, Hmgcs2, Hmgn5, Hmgxb4, Hmox1, Hmox2, Hnf4a, Hnrnpa0, Hnrnpa2b1, Hnrnpa3, Hnrnpab,
Hnrnpd, Hnrnpdl, Hnrnpf, Hnrnph1, Hnrnph2, Hnrnpk, Hnrnpl, Hnrnpll, Hnrnpm, Hnrnpr, Hnrnpu, Hnrnpul1, Hnrnpul2, Homer1, Hook1, Hook3, Hoxa10, Hoxa7, Hoxa9, Hoxc11, Hoxc6, Hoxc8, Hp, Hp1bp3, Hpcal1,
Hpd, Hpgd, Hpn, Hps1, Hps3, Hps4, Hps5, Hrc, Hrg, Hs1bp3, Hs3st3b1, Hsd17b10, Hsd17b11, Hsd17b12, Hsd17b13, Hsd17b4, Hsd17b7, Hsd3b2, Hsd3b3, Hsd3b7, Hsdl1, Hsf1, Hsf2, Hsp90ab1, Hsp90b1,
Hspa14, Hspa4, Hspa4l, Hspa5, Hspa9, Hspb2, Hspb6, Hspb8, Hspbap1, Hspd1, Hspg2, Hsph1, Htt, Hus1, Huwe1, Hyal1, Hyal2, Hycc1, Hycc2, Hyou1, Iars1, Iars2, Ibtk, Icam1, Ice1,
Icmt, Id2, Id3, Idh2, Idh3g, Ido2, Ids, Idua, Ier2, Ier5, Iffo2, Ifi206, Ifi208, Ifi27, Ifi27l2a, Ifi35, Ifih1, Ifit1, Ifitm2, Ifitm3, Ifnar1, Ifnar2, Ifngr1, Ifngr2, Ifrd2,
Ift46, Ift56, Ift57, Ift70b, Ift80, Igdcc4, Igf1, Igf1r, Igf2bp3, Igf2r, Igfals, Igfbp1, Igfbp2, Igfbp4, Igsf23, Igsf3, Igtp, Iigp1, Iigp1c, Ik, Ikbip, Ikbke, Ikbkg, Ikzf1, Ikzf2,
Ikzf3, Ikzf4, Ikzf5, Il10, Il10ra, Il10rb, Il12rb2, Il13, Il13ra1, Il15, Il16, Il17ra, Il17rc, Il1r1, Il21, Il24, Il27ra, Il2ra, Il2rb, Il2rg, Il4ra, Il6ra, Il6st, Il7r, Ildr1,
Ildr2, Ilf3, Ilk, Ilkap, Ilrun, Immt, Imp3, Impa2, Impact, Impdh1, Inafm1, Inafm2, Inf2, Ing4, Ing5, Inhba, Inhca, Ino80, Ino80d, Inpp1, Inpp4a, Inpp4b, Inpp5a, Inpp5b, Inpp5e,
Inpp5k, Inppl1, Insig1, Insr, Ints10, Ints12, Ints13, Ints4, Ints6, Ints6l, Ints7, Ints8, Ints9, Intu, Invs, Ip6k2, Ip6k3, Ipmk, Ipo11, Ipo4, Ipo5, Ipo7, Ipo8, Ipo9, Ippk,
Iqgap1, Iqgap2, Iqsec1, Irag2, Irak1, Irak4, Ireb2, Irf1, Irf2, Irf2bp2, Irf2bpl, Irf4, Irf5, Irf6, Irf8, Irf9, Irgm1, Irgm2, Irs1, Irs2, Irx3, Isca1, Isca2, Islr, Isoc1,
Isoc2a, Ist1, Isyna1, Itch, Itfg1, Itfg2, Itga3, Itga4, Itga5, Itga6, Itga7, Itgal, Itgav, Itgb1, Itgb1bp2, Itgb2, Itgb3, Itgb5, Itgb7, Itgb8, Itih1, Itih2, Itih3, Itih4, Itk,
Itm2a, Itm2b, Itm2c, Itpk1, Itpkb, Itpr1, Itpr2, Itpr3, Itprid2, Itprip, Itpripl1, Itpripl2, Itsn1, Itsn2, Ivns1abp, Iws1, Izumo1r, Jade1, Jade2, Jade3, Jag1, Jagn1, Jak1, Jak3, Jam2,
Jarid2, Jazf1, Jcad, Jmy, Josd1, Jpt1, Jrkl, Jun, Jund, Jup, Kalrn, Kank1, Kansl1, Kansl1l, Kansl3, Kantr, Kat2b, Kat5, Kat6a, Kat6b, Kat7, Katnal1, Kbtbd11, Kbtbd2, Kbtbd4,
Kbtbd7, Kcmf1, Kcna3, Kcnab2, Kcnj2, Kcnk5, Kcnn4, Kctd10, Kctd11, Kctd12, Kctd15, Kctd20, Kctd6, Kctd9, Kdelr1, Kdelr2, Kdelr3, Kdm1a, Kdm1b, Kdm2b, Kdm3a, Kdm3b, Kdm4a, Kdm4c, Kdm5a,
Kdm5b, Kdm5c, Kdm6a, Kdm6b, Kdm7a, Kdsr, Keap1, Keg1, Khdc4, Khdrbs1, Khk, Khnyn, Khsrp, Kidins220, Kif11, Kif13b, Kif14, Kif16b, Kif1b, Kif20a, Kif20b, Kif21a, Kif21b, Kif23, Kif26b,
Kif2c, Kif3a, Kif3b, Kif5b, Kifap3, Kifbp, Kifc1, Kirrel1, Klb, Klc1, Klc2, Klf10, Klf11, Klf12, Klf13, Klf15, Klf2, Klf3, Klf5, Klf6, Klf7, Klf9, Klhdc10, Klhdc2, Klhdc7a,
Klhl15, Klhl2, Klhl20, Klhl24, Klhl28, Klhl31, Klhl41, Klhl42, Klhl5, Klhl6, Klhl9, Klkb1, Kmo, Kmt2a, Kmt2b, Kmt2c, Kmt2d, Kmt2e, Kmt5a, Kmt5b, Kng1, Knl1, Knop1, Knstrn, Kpna1,
Kpna3, Kpna4, Kpna6, Kpnb1, Kras, Kremen1, Kremen2, Krit1, Krr1, Krt17, Ksr1, Ktn1, Kyat1, Kyat3, Kynu, L1cam, L2hgdh, L3mbtl2, L3mbtl3, Lactb, Lactb2, Lair1, Lamb1, Lamc1, Lamp1,
Lamp2, Lamtor1, Lancl1, Lancl3, Lap3, Laptm4a, Laptm4b, Laptm5, Larp1, Larp4, Larp4b, Lars1, Lasp1, Lat, Lats1, Lats2, Lax1, Lbh, Lbhd1, Lbr, Lclat1, Lcmt2, Lcor, Lcorl, Lcp1,
Ldb1, Ldb3, Ldha, Ldlr, Ldlrap1, Lef1, Lemd3, Leng8, Leprotl1, Letm1, Letmd1, Lfng, Lgals1, Lgals3, Lgals3bp, Lgals8, Lgalsl, Lgmn, Lgr4, Lhfpl2, Lhfpl6, Lif, Lifr, Lig3, Lig4,
Lilrb4b, Lima1, Limd2, Lime1, Limk1, Limk2, Lims1, Lims2, Lin54, Lin7c, Lin9, Lins1, Lipa, Lipc, Lipt2, Litaf, Lix1l, Lman1, Lman2, Lmbrd1, Lmbrd2, Lmln, Lmnb1, Lmod3, Lmtk2,
Lnpk, Lnx2, Lonp2, Lonrf1, Lonrf3, Loxl1, Lpar1, Lpar4, Lpcat1, Lpcat3, Lpgat1, Lpin1, Lpin2, Lpl, Lpp, Lpxn, Lratd2, Lrba, Lrch1, Lrch2, Lrch3, Lrch4, Lrg1, Lrif1, Lrig1,
Lrig2, Lrig3, Lrp1, Lrp10, Lrp12, Lrp4, Lrp5, Lrp6, Lrp8, Lrpprc, Lrrc1, Lrrc14, Lrrc20, Lrrc32, Lrrc40, Lrrc41, Lrrc42, Lrrc58, Lrrc8a, Lrrc8b, Lrrc8c, Lrrc8d, Lrrcc1, Lrrfip1, Lrrk2,
Lrwd1, Lsg1, Lsm10, Lsm11, Lsm12, Lsm14a, Lsm14b, Lsm3, Lsr, Lta4h, Ltb, Ltbp1, Ltbp3, Ltn1, Luc7l, Luc7l3, Luzp1, Ly6e, Ly6g2, Ly75, Ly9, Lynx1, Lypla1, Lyrm2, Lyst,
M6pr, Macf1, Macir, Macroh2a1, Mad1l1, Mad2l1, Mad2l2, Maea, Maf, Maf1, Maff, Mafg, Maged2, Magee1, Magi3, Magt1, Malsu1, Malt1, Maml1, Man1a, Man1a2, Man1b1, Man2a1, Man2b1, Man2c1,
Manea, Manf, Maob, Map1a, Map2k3, Map2k4, Map2k7, Map3k1, Map3k11, Map3k12, Map3k13, Map3k2, Map3k20, Map3k3, Map3k4, Map3k5, Map3k7, Map3k8, Map4, Map4k3, Map4k4, Map6, Map7, Map7d1, Map9,
Mapk1, Mapk14, Mapk1ip1l, Mapk3, Mapk4, Mapk6, Mapk8, Mapk8ip3, Mapk9, Mapkap1, Mapkapk2, Mapkbp1, Mapre2, Mapre3, Marchf2, Marchf5, Marchf6, Marchf7, Marchf8, Marcks, Marcksl1, Marf1, Mark2, Mark3, Mars1,
Mars2, Masp2, Mast2, Mast3, Mast4, Mastl, Mat2a, Mat2b, Matn2, Matr3, Mau2, Mbd1, Mbd5, Mbd6, Mbnl1, Mbnl2, Mbnl3, Mboat1, Mboat7, Mbp, Mbtd1, Mbtps1, Mbtps2, Mcam, Mccc1,
Mccc2, Mcf2l, Mcfd2, Mcl1, Mcm3, Mcm3ap, Mcm4, Mcm5, Mcm6, Mcm7, Mcmbp, Mcph1, Mctp2, Mcu, Mcub, Mcur1, Mdc1, Mdfi, Mdfic, Mdh2, Mdm2, Mdm4, Mdn1, Me1, Me2,
Meaf6, Mecom, Mecp2, Mecr, Med1, Med12, Med12l, Med13, Med14, Med16, Med17, Med19, Med21, Med23, Med26, Med28, Med30, Med6, Med7, Medag, Mef2a, Mef2c, Mef2d, Megf10, Megf8,
Meis3, Men1, Mertk, Mesd, Mest, Met, Metap1, Metrnl, Mettl14, Mettl18, Mettl2, Mettl21a, Mettl27, Mettl28, Mettl4, Mex3a, Mex3b, Mex3c, Mex3d, Mfap3, Mfap3l, Mfap5, Mff, Mfn1, Mfn2,
Mfsd11, Mfsd12, Mfsd2a, Mfsd6, Mga, Mgam, Mgat1, Mgat2, Mgat3, Mgat4b, Mgll, Mia2, Mia3, Mib1, Mical1, Mical2, Mical3, Micu1, Micu3, Mid2, Mideas, Midn, Mief1, Mief2, Mien1,
Mier1, Mier3, Miga1, Mims1, Mims2, Mindy1, Mindy2, Mindy3, Mink1, Minpp1, Mios, Mis18a, Miso1, Mitd1, Mitf, Mki67, Mkln1, Mknk2, Mkrn1, Mkrn2, Mkrn2os, Mlec, Mlf2, Mlh3, Mllt10,
Mllt11, Mllt3, Mllt6, Mlxip, Mlxipl, Mlycd, Mmaa, Mmab, Mmachc, Mmadhc, Mmd, Mmgt1, Mmp14, Mmp15, Mms22l, Mmut, Mn1, Mnt, Mob1a, Mob1b, Mob2, Mob3c, Mob4, Mocs3, Mon1a,
Mon1b, Mon2, Morc2a, Morc3, Morf4l1, Morf4l2, Mosmo, Mospd2, Mospd3, Mpdz, Mphosph9, Mpi, Mpp1, Mppe1, Mprip, Mpst, Mpv17, Mpzl3, Mre11a, Mrm2, Mrpl12, Mrpl14, Mrpl16, Mrpl17, Mrpl18,
Mrpl21, Mrpl34, Mrpl35, Mrpl36, Mrpl38, Mrpl39, Mrpl51, Mrps17, Mrps23, Mrps24, Mrps33, Mrps7, Mrs2, Mrtfb, Ms4a4c, Ms4a6b, Msantd4, Msantd7, Msh2, Msh3, Msi2, Msl1, Msl2, Msl3, Msmo1,
Msr1, Mss51, mt-Atp8, mt-Co1, mt-Cytb, mt-Nd1, mt-Nd5, Mt1, Mta1, Mta2, Mtarc1, Mtch2, Mtcl2, Mtdh, Mterf3, Mtf1, Mtf2, Mthfd2, Mthfr, Mtif2, Mtln, Mtm1, Mtmr12, Mtmr2, Mtmr3,
Mtmr4, Mtmr6, Mtmr9, Mtnap1, Mtor, Mtpn, Mtr, Mtrex, Mtrr, Mtss1, Mtss2, Mttp, Mtus1, Mtx2, Mug2, Mul1, Mup7, Musk, Mvk, Mvp, Mxd1, Mxd4, Mxi1, Mxra7, Myadm,
Myb, Mybbp1a, Mybl1, Mybph, Myc, Mycbp, Mycbp2, Mycl, Mydgf, Myef2, Myf5, Myh1, Myh10, Myh3, Myh8, Myh9, Myl12a, Mylip, Mylk, Mylk4, Mynn, Myo10, Myo18a, Myo1b, Myo1c,
Myo1e, Myo1f, Myo5a, Myo5b, Myo6, Myo7a, Myo9a, Myo9b, Myod1, Myof, Myog, Myom1, Myom2, Mysm1, Mzt1, N4bp1, N4bp2, N4bp2l1, N4bp2l2, Naa10, Naa12, Naa15, Naa16, Naa20, Naa25,
Naa30, Naa35, Naa40, Naa50, Naa60, Nab1, Nab2, Nabp1, Naca, Nacc1, Nacc2, Nadk, Nae1, Naf1, Nagk, Nagpa, Nampt, Nanos1, Nans, Nap1l1, Nap1l4, Napepld, Narf, Nars1, Nasp,
Nat8f1, Nat8f2, Nav1, Nav2, Nav3, Naxe, Nbas, Nbea, Nbeal1, Nbeal2, Nbl1, Nbr1, Ncam1, Ncapd2, Ncapd3, Ncapg, Ncapg2, Ncaph2, Ncbp3, Ncdn, Nceh1, Ncf1, Nck1, Nckap1, Nckap1l,
Nckipsd, Ncln, Ncoa1, Ncoa2, Ncoa3, Ncoa5, Ncoa6, Ncoa7, Ncor1, Ncor2, Ncs1, Ncstn, Ndc1, Ndc80, Nde1, Ndel1, Ndfip1, Ndfip2, Ndrg2, Ndrg3, Ndrg4, Ndst1, Ndst2, Ndufa5, Ndufa7,
Ndufa9, Ndufaf1, Ndufb2, Ndufb3, Ndufb5, Ndufb6, Ndufb7, Ndufs1, Ndufs2, Ndufs4, Ndufs7, Ndufs8, Ndufv2, Ndufv3, Neb, Necap1, Necap2, Nectin2, Nectin3, Nedd1, Nedd4, Nedd8, Nedd9, Neil1, Nek1
